Organism: Drosophila melanogaster
Source: Alliance of Genome Resources curated wild-type expression

Genes expressed here (64):
- Act88F (Actin 88F): (pharate adult stage P15, in situ reporter) PMID:22008792; (pharate adult stage P15, in situ reporter) PMID:20520827; 52 more
- Actn (alpha actinin): (pharate adult stage P11, immunohistochemistry) PMID:15119962; (pharate adult stage P14, immunohistochemistry) PMID:15119962; 12 more
- Akt (Akt kinase): (adult stage, microarray) PMID:28866639
- Atpalpha (Na pump alpha subunit): (adult stage, immunohistochemistry) PMID:2540956
- babo (baboon): (adult stage, microarray) PMID:28866639
- betaTub60D (beta-Tubulin at 60D): (pharate adult stage P8, RNA in situ) PMID:2492243; (pupal stage P7, RNA in situ) PMID:2492243; 1 more
- bru1 (bruno 1): (pharate adult stage P9, transcript expression) PMID:25532219; (pupal stage P6, transcript expression) PMID:25532219
- bt (bent): (pharate adult stage P8, immunohistochemistry) PMID:15119962; (pharate adult stage P13, immunohistochemistry) PMID:15119962; 16 more
- Bx (Beadex): (adult stage, microarray) PMID:28866639
- Cf2 (Chorion factor 2): (pharate adult stage P14, RT-PCR) PMID:20520827; (pharate adult stage P8, RT-PCR) PMID:20520827; 16 more
- CG4239 (uncharacterized protein): (adult stage, microarray) PMID:28866639
- Coq2 (Coenzyme Q biosynthesis protein 2): (adult stage, microarray) PMID:28866639
- cpb (capping protein beta): (adult stage, immunohistochemistry) PMID:32980309
- Cyfip (Cytoplasmic FMR1 interacting protein): (adult stage, microarray) PMID:28866639
- DAAM (Dishevelled Associated Activator of Morphogenesis): (pharate adult stage P15, immunohistochemistry) PMID:24586196; (pharate adult stage P11(ii), immunohistochemistry) PMID:24586196; 14 more
- Dgk (Diacyl glycerol kinase): (adult stage, RNA in situ) PMID:1321433
- dia (diaphanous): (day 1 of adulthood, immunohistochemistry) PMID:32980309; (day 2 of adulthood, immunohistochemistry) PMID:32980309
- ebd1 (earthbound 1): (adult stage, microarray) PMID:28866639
- fliI (flightless I): (day 3 of adulthood, immunohistochemistry) PMID:32980309; (day 7 of adulthood, immunohistochemistry) PMID:32980309; 2 more
- fln (flightin): (adult stage, in situ reporter) PMID:24898855; (adult stage, in situ reporter) PMID:30239736; 4 more
- Gdap1 (Gdap1): (adult stage, in situ reporter) PMID:25122658
- GstS1 (Glutathione S transferase S1): (adult stage, western) PMID:9536439
- htl (heartless): (adult stage, microarray) PMID:28866639
- Klp68D (Kinesin-like protein at 68D): (adult stage, microarray) PMID:28866639
- Lnk (Lnk): (adult stage, microarray) PMID:28866639
- mbc (myoblast city): (adult stage, microarray) PMID:28866639
- mbl (muscleblind): (adult stage, immunohistochemistry) PMID:15703191
- Mef2 (Myocyte enhancer factor 2): (pharate adult stage P8, immunohistochemistry) PMID:22008792; (pharate adult stage P12, immunohistochemistry) PMID:22008792; 9 more
- Mhc (Myosin heavy chain): (pharate adult stage P12, RNA in situ) PMID:2477306; (pharate adult stage P12, in situ reporter) PMID:20520827; 20 more
- mib2 (mind bomb 2): (adult stage, microarray) PMID:28866639
- Mlc1 (Myosin alkali light chain 1): (adult stage, western) PMID:3106119
- nerfin-1 (nervous fingers 1): (adult stage, microarray) PMID:28866639
- neur (neuralized): (adult stage, microarray) PMID:28866639
- nrm (neuromusculin): (adult stage, in situ reporter) PMID:8398154
- nrv1 (nervana 1): (adult stage, in situ reporter) PMID:10452950
- Obsc (Obscurin): (adult stage, western) PMID:22467859; (pharate adult stage P8, immunohistochemistry) PMID:22467859; 14 more
- Opa1 (Optic atrophy 1): (adult stage, microarray) PMID:28866639
- qm (quemao): (adult stage, microarray) PMID:28866639
- Rbfox1 (RNA-binding Fox protein 1): (adult stage, microarray) PMID:28866639
- RhoGAP68F (Rho GTPase activating protein at 68F): (adult stage, microarray) PMID:28866639
- salm (spalt major): (adult stage, immunohistochemistry) PMID:22094701; (adult stage, microarray) PMID:28866639; 1 more
- sals (sarcomere length short): (adult stage, immunohistochemistry) PMID:18061565; (pupal stage, immunohistochemistry) PMID:18061565
- SCAR (SCAR): (adult stage, microarray) PMID:28866639
- sd (scalloped): (pharate adult stage P12(i), in situ reporter); (pharate adult stage P11, in situ reporter); 15 more
- sls (sallimus): (pupal stage P7, immunohistochemistry) PMID:15119962; (pharate adult stage P12(i), immunohistochemistry) PMID:15119962; 15 more
- sns (sticks and stones): (adult stage, microarray) PMID:28866639
- ste24a (prenyl protease type I): (adult stage, microarray) PMID:28866639
- Strn-Mlck (Stretchin-Mlck): (adult stage, protein expression) PMID:16270160; (adult stage, immuno EM) PMID:16270160
- superdeath (Suppressor of ER stress-induced death): (adult stage, microarray) PMID:28866639
- Syt12 (Synaptotagmin 12): (adult stage, microarray) PMID:28866639
- Tm1 (Tropomyosin 1): (adult stage, western) PMID:9536439; (adult stage, in situ reporter) PMID:9536439
- tmod (tropomodulin): (adult stage, western) PMID:11739412; (adult stage, immunohistochemistry) PMID:32980309
- TpnC4 (Troponin C isoform 4): (adult stage, western) PMID:28077621; (adult stage, western) PMID:12558500; 2 more
- TpnC41C (Troponin C at 41C): (adult stage, western) PMID:12558500
- unc-45 (uncoordinated 45): (adult stage, immunohistochemistry) PMID:21285246
- up (upheld): (adult stage, RT-PCR) PMID:28866639
- VAChT (Vesicular acetylcholine transporter): (adult stage, microarray) PMID:28866639
- Vha16-1 (Vacuolar H[+] ATPase 16kD subunit 1): (adult stage, immunohistochemistry) PMID:11206329
- Vha68-1 (Vacuolar H[+] ATPase 68kD subunit 1): (adult stage, microarray) PMID:28866639
- wupA (wings up A): (larval stage, RNA in situ) PMID:1899228; (adult stage, RNA in situ) PMID:1899228
- Zasp52 (Z band alternatively spliced PDZ-motif protein 52): (pharate adult stage P11(i), immunohistochemistry) PMID:15119962; (pharate adult stage P11(i), immunohistochemistry) PMID:23505387; 27 more
- Zasp66 (Z band alternatively spliced PDZ-motif protein 66): (adult stage, immunohistochemistry) PMID:31123042
- Zasp67 (Z band alternatively spliced PDZ-motif protein 67): (adult stage, in situ reporter) PMID:31123042
- zormin (zormin): (adult stage, immunohistochemistry) PMID:17316686

Further genes annotated to more specific terms (14):
- Itpr (Inositol 1,4,5,-trisphosphate receptor)
- b (black)
- dsx (doublesex)
- Scp1 (Sarcoplasmic calcium-binding protein 1)
- Cyt-b5-r (Cytochrome b5-related)
- sing (singles bar)
- vg (vestigial)
- Rbf (Retinoblastoma-family protein)
- ewg (erect wing)
- RyR (Ryanodine receptor)
- kirre (kin of irre)
- blow (blown fuse)
- Tig (Tiggrin)
- Act79B (Actin 79B)

Structure: indirect flight muscle cell
Any muscle cell (FBbt:00005074) that is part of some indirect flight muscle (FBbt:00058882).
Identifier: FBbt:00003361
Synonyms: fibrillar muscle cell; IFM cell
Parent terms: is a flight muscle cell; part of indirect flight muscle
Child terms with annotated genes: tergopleural muscle cell (1); mesothoracic pleurosternal muscle cell (2); mesothoracic tergotrochanter muscle cell (13); muscle cell of flight power muscle (15)
